positive regulation of leukocyte adhesion to vascular endothelial cell
Macaca mulatta, Gene Ontology annotations

Any process that activates or increases the frequency, rate or extent of leukocyte adhesion to vascular endothelial cell.

Identifier: GO:1904996
Synonyms: up regulation of leukocyte adhesion to vascular endothelial cell; up-regulation of leukocyte adhesion to vascular endothelial cell; upregulation of leukocyte adhesion to vascular endothelial cell
Parent terms: is a positive regulation of leukocyte cell-cell adhesion; is a regulation of leukocyte adhesion to vascular endothelial cell
Regulates: positively regulates leukocyte adhesion to vascular endothelial cell
Child terms with annotated genes: positive regulation of leukocyte tethering or rolling (5); positive regulation of leukocyte adhesion to arterial endothelial cell (4)
Aspect: biological process
Evidence codes: IEA electronic annotation

Genes annotated directly: involved in, IEA (9):
IRAK1, MDK, RELA, FUT7, NFAT5, TNF, RHOA, TRAF6, ETS1

Further genes annotated to more specific terms (8):
- ALOX5 (arachidonate 5-lipoxygenase)
- CHST2 (carbohydrate sulfotransferase 2)
- EFNB2 (ephrin B2)
- EPHA4 (EPH receptor A4)
- GCNT1 (glucosaminyl (N-acetyl) transferase 1)
- SELE (selectin E)
- SELP (selectin P)
- ST3GAL4 (ST3 beta-galactoside alpha-2,3-sialyltransferase 4)
